mRNA N1-methyladenosine dioxygenase activity
Rattus norvegicus, Gene Ontology annotations

Catalysis of the oxidative demethylation of N1-methyladenosine RNA, with concomitant decarboxylation of 2-oxoglutarate and releases oxidized methyl group on N1-methyladenosine as formaldehyde.

Identifier: GO:1990930
Parent terms: is a oxidative RNA demethylase activity
Aspect: molecular function
Evidence codes: IEA electronic annotation; ISO sequence orthology; ISS sequence or structural similarity

Genes annotated directly (1):
- Alkbh3 (alkB homolog 3, alpha-ketoglutarate-dependent dioxygenase): enables, IEA; ISS; ISO
